# Griscelli syndrome type 1

Organism: Mus musculus
Source: Rat Genome Database disease ontology annotations
Evidence codes: IAGP association of genotype and phenotype; ISO sequence orthology

A Griscelli syndrome characterized by silvery gray sheen of the hair, hypopigmentation of the skin and neurological impairment without immunodeficiency that has material basis in mutations in the MYO5A gene on chromosome 15q21.2.

Genes annotated directly (1):
- Myo5a (myosin VA): IAGP from MouseDO; ISO from CTD; ISO from OMIM; 1 more

Identifier: DOID:0060832
Synonyms: Griscelli-Prunieras syndrome type 1; Griscelli-Pruniéras syndrome type 1; Griscelli syndrome, cutaneous and neurological type; Griscelli syndrome, cutaneous and neurologic type; Griscelli syndrome with neurological impairment; Griscelli syndrome with neurologic impairment
Parent terms: is a Griscelli syndrome
